GAD Gene-Disease Associations
Organism: Homo sapiens
Source: Harmonizome
Gene-disease associations curated from genetic association studies

PON1, PON2 (retinopathy, diabetic; albumin excretion rate; disease cluster belonging to disease group unknown (Genetic Association Database))
VDR (early osteoarthritis; disease cluster belonging to disease group other (Genetic Association Database))
PPARG (chronic renal failure; inflammation; kidney failure, chronic; disease cluster belonging to disease group renal (Genetic Association Database))
CYP7A1 (cholesterol; cholesterol, hdl; atherosclerosis, coronary; cholesterol, ldl; disease cluster belonging to disease group metabolic (Genetic Association Database))
APOE (triglycerides; cholesterol, total; apoa1; apob; apoe; disease cluster belonging to disease group metabolic (Genetic Association Database))
APCS, TTR (familial amyloid polyneuropathy; An amyloidosis that is characterized by a loss of sensation in the extremities, cardiomyopathy, nephropathy, vitreous opacities, and CNS amyloidosis resulting from abnormal deposits of amyloid protein in the body's organs and tissues and has_material_basis_in autosomal dominant inheritance of mutations in the TTR gene. (Human Disease Ontology, DOID_0050638))
LMNA (nephropathy in other diseases; cerebrovascular disease; disease cluster belonging to disease group renal (Genetic Association Database))
MBL2 (bacterial infections;)
TP53 (childhood b-cell non-hodgkin's lymphoma; disease cluster belonging to disease group immune (Genetic Association Database))
MTHFR (chronic renal failure; focal segmental glomsclerosis; glomerulosclerosis, focal segmental; kidney failure, chronic; disease cluster belonging to disease group unknown (Genetic Association Database))
ELN, HTRA1 (choroidal neovascularization; macular degeneration; peripheral vascular diseases; disease cluster belonging to disease group vision (Genetic Association Database))
FGFR3 (carcinoma, transitional cell; kidney neoplasms; neoplasm invasiveness; ureteral neoplasms; urinary bladder neoplasms; disease cluster belonging to disease group cancer (Genetic Association Database))
GSTM1, GSTP1, GSTT1 (hypersensitivity; inflammation; respiratory hypersensitivity; disease cluster belonging to disease group immune (Genetic Association Database))
VDR (carcinoma, hepatocellular; lcc - liver cell carcinoma; liver cirrhosis, alcoholic; liver neoplasms; disease cluster belonging to disease group cancer (Genetic Association Database))
CIITA, CLEC16A (arthritis, rheumatoid; autoimmune diseases; diabetes mellitus, type 1; multiple sclerosis; disease cluster belonging to disease group immune (Genetic Association Database))
MBL2 (bacterial infections; disease susceptibility; lupus erythematosus, systemic; opportunistic infections; systemic lupus erythematosus; disease cluster belonging to disease group infection (Genetic Association Database))
P2RY12 (myocardial infarction; pulmonary embolism; stroke; venous thrombosis; disease cluster belonging to disease group cardiovascular (Genetic Association Database))
PSMA6, UCP2 (diabetes mellitus, type 2; myocardial infarction; disease cluster belonging to disease group metabolic (Genetic Association Database))
SERPINA1 (alpha 1-antitrypsin deficiency; aortic stenosis, supravalvular; dislocations; scoliosis; williams syndrome; disease cluster belonging to disease group unknown (Genetic Association Database))
DRD2 (alcoholism; disorders; disease cluster belonging to disease group chemdependency (Genetic Association Database))
IL1A, IL1B, TGFB1 (epstein-barr virus infections; hematologic diseases; disease cluster belonging to disease group infection (Genetic Association Database))
TNF (hypertension; inflammation; obesity; sleep apnea, obstructive; disease cluster belonging to disease group metabolic (Genetic Association Database))
APOE, C1QA, C1QB, C1QC, TTR (amyloid neuropathies, familial)
APOB, LDLR, MTHFR, XK (coronary disease; coronary heart disease; fam hyperbetalipoproteinaemia; hyperlipoproteinemia type ii; disease cluster belonging to disease group cardiovascular (Genetic Association Database))
IL16 (colorectal neoplasms; stomach neoplasms; disease cluster belonging to disease group cancer (Genetic Association Database))
FGFR4 (bone cancer; soft tissue sarcoma; disease cluster belonging to disease group cancer (Genetic Association Database))
CCND1, EGFR, ERBB2, MYC, TP53 (carcinoma, squamous cell; mouth neoplasms; neoplasm metastasis; squamous cell carcinoma; disease cluster belonging to disease group cancer (Genetic Association Database))
TP53 (decreased chemosensitivity; disease cluster belonging to disease group other (Genetic Association Database))
F2, F5, MTHFR (retinal vein occlusion)
FSHB (fsh level in men; disease cluster belonging to disease group reproduction (Genetic Association Database))
